# L-asparagine biosynthetic process

Organism: Caenorhabditis elegans
Source: Gene Ontology annotations
Aspect: biological process
Evidence codes: IBA biological aspect of ancestor; IEA electronic annotation

The chemical reactions and pathways resulting in the formation of asparagine, (2S)-2-amino-3-carbamoylpropanoic acid.

Genes annotated directly (2):
- asns-2 (Asparagine synthetase): involved in, IEA; IBA
- asns-1 (Asparagine synthetase): involved in, IEA; IBA

Identifier: GO:0070981
Synonyms: L-asparagine anabolism; L-asparagine biosynthesis; L-asparagine formation; L-asparagine synthesis
Parent terms: is a aspartate family amino acid biosynthetic process
